Organism: Homo sapiens
Source: ChEA3 tissue library, hematopoietic
Content: genes co-expressed with the factor in samples of this tissue

Co-expressed genes (300):
RAD51AP1P1, BECN1P2, TMED6, RP11-453D21.1, DUX4L9, AC009784.4, GS1-114I9.3, TSPYL5, NCK2, GINM1, PGCKA1, EPB41L5, TGIF2-RAB5IF, RP5-994D16.11, YPEL2, ATP5MF-PTCD1, APPL1, AC087350.1, BCRP7, RP11-343C2.7, BCL2L11, BCRP4, GPR18, SEMA6A, PRDM10,
CNOT11, CAPN3, FAM86FP, EXOC8, CHODL, FAAP100, KCNMB3, ASPHD2, MLECP1, RP11-151H2.1, GNA13, REXO2, C12orf60, AMBN, ASB14, RP4-580O19.2, ZHX1-C8orf76, RP11-348H3.2, NR3C1, RP1-138B7.4, MYBPC2, PON2, TAS2R64P, SMIM14, VLDLR,
NSUN3, GPR34, MIER3, ATG5, SLC9A8, MIA, HYLS1, ATP5PBP4, CTC-457E21.5, YPEL3, LCN6, ETF1P3, AC018865.11, TM4SF19, ZNRF2, TARDBPP2, RBBP4P2, UBE2D2, AC005154.7, CUX2, OR52K1, THAP1, IBA57, RO60, BNIP3P41,
SYT17, SLC41A1, RAB18, ACTG1P17, TCF12, CTNNB1, RPS15AP32, KIRREL3, TCF4, MAPK1IP1L, RP11-649E7.8, H4C9, EIF2B5, SAR1B, TCF7L2, ANGEL2, TMEM273, MSH6, TCL1B, FAM181B, ACE, RP11-468E2.4, DAB2, RP4-590F24.1, PPP3CC,
EVL, DNMBP, CAPZA1, ARHGEF4, MBP, ABCD4, KRT71, KCNN1, GALNT16, RP11-290L7.5, RP11-274J15.2, RPL12P22, RP11-172C16.4, AC009022.1, ART4, PRAMEF1, VDAC1P10, METTL2A, GOLM2P1, CCDC81, RP11-178C3.6, PEX1, MIER1, SLC4A5, DDX6,
WBP2NL, NEK4, SMYD4, RAB11FIP2, TPM3P9, GPLD1, FTLP10, CDKL3, YWHAZP8, RCL1, INGX, PABPC1P7, NPIPB4, RESF1, TCF24, BRAFP1, G6PC1, RAB22A, BRD10, AC009237.8, RALGAPA1, MTERF3, CYP2B7P, HAUS3, TSPAN5,
GRK5, VDAC1P13, FHIP2A, VPS36, SLC5A8, ANKRD13C, CTNNA2, GPR180, COPS5P1, RPL35AP33, RP11-537I16.2, SNRK, TCAP, RP11-927P21.5, FOXD2, CTB-47B8.1, ETNK1, ENAM, MATN2, MED4, VDAC1P7, OTUD7A, AC016142.1, AC104981.1, AL133335.1,
UPK1B, APCDD1, FABP5P11, VDAC1P2, NOLC1, MREG, MYOM1, CTD-2583A14.1, KANSL1L, EEF1A1P8, ARHGDIG, IDNK, PPP1R42, GAB3, COX6B2, CPS1, RP11-672F9.1, BRD3, TEKT2, UPF3A, ILDR2, SPEF1, AC004386.4, RP11-56B16.2, AC007163.1,
RP11-632K20.6, FBXO33, KIF19, PTCD1, MRPS36P4, COX4I1P1, TMEM150B, GPR22, RTP3, ERMARD, CMB9-22P13.1, TAPBP, PRAMEF14, MED15P9, H4C16, ACOXL, RAB42, CLCN2, STRA6, ARID2, AC068491.3, MRPS26, RP4-641G12.4, ZNF292, UGCG,
DTNBP1, NLRP12, RBBP7, RPS7P10, SNW1, LNPEP, TPTE2P2, IMMP1L, FUT9, CDKL5, EIF3M, DHRS2, EIF5AL1, PDXDC2P, VN1R2, GPR21, HECW1, ZBTB1, OCLM, OR13I1P, RP11-484L7.2, MTMR1, UNC13A, SSU72, ATP9A,
MICU2, SIAH1, ATP6V1D, P4HA3, SMIM22, SLC35E2A, OTUD7B, HAP1, TAC4, AC074019.2, SYT16, ADAMTS16, PAX4, PCDHGA8, ZEB2, SAMD4B, XRCC6, NRXN3, AC055733.1, H2BC12L, CH17-12M21.1, RP11-162A23.5, EXOC4, ZNF789, DMBT1L1,
KLHDC1, MTFMT, ASB4, RP11-347C12.1, CNTNAP5, ST8SIA1, NLGN4Y, SLC16A10, HYDIN, AC066615.1, TASOR, METTL3, IL3RA, RPL12P41, IQCC, AL360294.1, TIPRL, ARMCX3, PKD1P6, UBE2Z, CLPX, RP11-749H20.3, HNRNPA1P72, AC008074.1, GRAMD2A

Transcription factor: NR2E3 (nuclear receptor subfamily 2 group E member 3)
